DEFB135 (Homo sapiens): relations recorded in curated interaction databases

DEFB135 interacts with ACTA2 (BioGRID) [PMID 33961781]; ADAMTS2 (BioGRID) [PMID 33961781]; ADGRV1 (BioGRID) [PMID 33961781]; ARSA (BioGRID) [PMID 33961781]; ARSB (BioGRID) [PMID 33961781]; ATRN (BioGRID) [PMID 33961781]; ATRNL1 (BioGRID) [PMID 33961781]; CACNA2D1 (BioGRID) [PMID 33961781]; CACNA2D2 (BioGRID) [PMID 33961781]; CD109 (BioGRID) [PMID 33961781]; CEMIP2 (BioGRID) [PMID 33961781]; CERCAM (BioGRID) [PMID 33961781]; CHRNA5 (BioGRID) [PMID 33961781]; CLTCL1 (BioGRID) [PMID 33961781]; COL6A1 (BioGRID) [PMID 33961781]; COL6A2 (BioGRID) [PMID 33961781]; CTBS (BioGRID) [PMID 33961781]; CTSF (BioGRID) [PMID 33961781]; EOGT (BioGRID) [PMID 33961781]; FAT1 (BioGRID) [PMID 33961781]; FGFR1 (BioGRID) [PMID 33961781]; FUT11 (BioGRID) [PMID 33961781]; INSR (BioGRID) [PMID 33961781]; ITGA7 (BioGRID) [PMID 33961781]; ITGA8 (BioGRID) [PMID 33961781].
DEFB135 interacts with LRP1B (BioGRID) [PMID 33961781]; LRP5 (BioGRID) [PMID 33961781]; MANBA (BioGRID) [PMID 33961781]; MICA (BioGRID) [PMID 33961781]; NLGN2 (BioGRID) [PMID 33961781]; NRP2 (BioGRID) [PMID 33961781]; PLXNA2 (BioGRID) [PMID 33961781]; PLXNA3 (BioGRID) [PMID 33961781]; PLXNB2 (BioGRID) [PMID 33961781]; SEMA4F (BioGRID) [PMID 33961781]; SP3 (BioGRID) [PMID 33961781]; SUSD1 (BioGRID) [PMID 33961781]; TCTN2 (BioGRID) [PMID 33961781]; TMEM67 (BioGRID) [PMID 33961781]; TUBB1 (BioGRID) [PMID 33961781]; VWDE (BioGRID) [PMID 33961781].